MP:0000471 abnormal stomach epithelium morphology
Mus musculus, Enrichr library MGI Mammalian Phenotype 2017

Set type: genes associated with a phenotype

Genes (9):
- Gdf11 (growth differentiation factor 11)
- Grhl3 (grainyhead like transcription factor 3)
- Kitl (kit ligand)
- Krt4 (keratin 4)
- Runx3 (runt related transcription factor 3)
- Sharpin (SHANK-associated RH domain interacting protein)
- Slc26a9 (solute carrier family 26, member 9)
- Slc4a2 (solute carrier family 4 (anion exchanger), member 2)
- TP63
